microRNA set: NONMMUG008797
Species: Mus musculus
Database: miEAA, NPInter mature

microRNAs (12):
- mmu-miR-103-3p
- mmu-miR-107-3p
- mmu-miR-1192
- mmu-miR-190a-5p
- mmu-miR-190b-5p
- mmu-miR-218-5p
- mmu-miR-320-3p
- mmu-miR-362-5p
- mmu-miR-452-3p
- mmu-miR-495-3p
- mmu-miR-6240
- mmu-miR-7002-3p
